Organism: Homo sapiens
Source: Gene Ontology annotations
Aspect: biological process
Evidence codes: IBA biological aspect of ancestor; IDA direct assay; IEA electronic annotation; IMP mutant phenotype; ISS sequence or structural similarity; NAS non-traceable author statement

Genes annotated directly (23):
- CILK1 (ciliogenesis associated kinase 1): involved in, ISS; IEA
- GPR45 (G protein-coupled receptor 45): involved in, ISS
- IFT122 (intraflagellar transport 122): involved in, IDA PMID:20889716; IDA PMID:40472089; ISS (part of negative regulation of smoothened signaling pathway); IEA
- IFT140 (intraflagellar transport 140): involved in, IDA PMID:20889716; IDA PMID:40472089
- IFT172 (intraflagellar transport 172): involved in, NAS PMID:26980730
- IFT20 (intraflagellar transport 20): involved in, NAS PMID:26980730
- IFT22 (intraflagellar transport 22): involved in, NAS PMID:26980730
- IFT25 (intraflagellar transport 25): involved in, NAS PMID:26980730
- IFT27 (intraflagellar transport 27): involved in, NAS PMID:26980730
- IFT38 (intraflagellar transport 38): involved in, NAS PMID:26980730
- IFT46 (intraflagellar transport 46): involved in, NAS PMID:26980730
- IFT52 (intraflagellar transport 52): involved in, NAS PMID:26980730; IMP PMID:27466190
- IFT54 (intraflagellar transport 54): involved in, NAS PMID:26980730
- IFT56 (intraflagellar transport 56): involved in, NAS PMID:26980730; IBA
- IFT57 (intraflagellar transport 57): involved in, NAS PMID:26980730
- IFT70B (intraflagellar transport 70B): involved in, NAS PMID:26980730
- IFT74 (intraflagellar transport 74): involved in, NAS PMID:26980730
- IFT80 (intraflagellar transport 80): involved in, NAS PMID:26980730
- IFT81 (intraflagellar transport 81): involved in, NAS PMID:26980730
- IFT88 (intraflagellar transport 88): involved in, NAS PMID:26980730
- TULP3 (TUB like protein 3): involved in, IDA PMID:20889716; ISS; IEA
- WDR19 (WD repeat domain 19): involved in, IDA PMID:20889716; IDA PMID:40472089
- WDR35 (WD repeat domain 35): involved in, IDA PMID:20889716; IDA PMID:40472089

Complexes and other annotated entities (1):
- Intraflagellar transport complex B: involved in, NAS PMID:26980730

GO term: intraciliary anterograde transport
The directed movement of large protein complexes along microtubules from the cell body toward the tip of a cilium (also called flagellum), mediated by motor proteins.
Identifier: GO:0035720
Synonyms: intraflagellar anterograde transport
Parent terms: is a intraciliary transport
